# nuclear RNA export factor complex (GO:0042272)

Organism: Homo sapiens
Source: miEAA, GO Annotations indirect mature

microRNAs (26):
hsa-let-7b-5p, hsa-miR-1-3p, hsa-miR-101-3p, hsa-miR-128-3p, hsa-miR-204-3p, hsa-miR-30a-5p, hsa-miR-3148, hsa-miR-3153, hsa-miR-320a-3p, hsa-miR-330-3p, hsa-miR-331-3p, hsa-miR-335-5p, hsa-miR-34b-3p, hsa-miR-375-3p, hsa-miR-4646-5p, hsa-miR-4668-5p, hsa-miR-487b-3p, hsa-miR-5002-5p, hsa-miR-520d-5p, hsa-miR-524-5p, hsa-miR-548c-3p, hsa-miR-615-3p, hsa-miR-6733-5p, hsa-miR-6739-5p, hsa-miR-6835-3p,
hsa-miR-7-5p
